Organism: Homo sapiens
Source: miEAA, miRTarBase mature

microRNAs (15):
hsa-miR-1-3p, hsa-miR-30a-5p, hsa-miR-132-3p, hsa-miR-204-5p, hsa-miR-1-5p, hsa-miR-124-3p, hsa-miR-15a-5p, hsa-miR-22-3p, hsa-miR-10a-5p, hsa-miR-182-5p, hsa-miR-206, hsa-miR-16-5p, hsa-miR-96-5p, hsa-miR-210-3p, hsa-miR-613

microRNA set: BDNF
